# Hoxb1

Organism: Mus musculus
Source: miEAA, miRTarBase mature

microRNAs (2):
mmu-miR-129-5p mmu-miR-547-3p
